# focal nonepidermolytic palmoplantar keratoderma 1

Organism: Xenopus tropicalis
Source: Alliance of Genome Resources disease annotations
Evidence codes: IEA electronic annotation

A focal nonepidermolytic palmoplantar keratoderma that has material basis in heterozygous mutation in the KRT16 gene on chromosome 17q21.2.

Associated genes (1):
- krt17 (keratin 17): implicated via orthology, IEA based on KRT16 (Hsa)

Identifier: DOID:0111709
Synonyms: FNEPPK1; PPKFNE
Parent terms: is a autosomal dominant disease; is a focal nonepidermolytic palmoplantar keratoderma
